# metanephros development (GO:0001656)

Organism: Homo sapiens
Source: miEAA, GO Annotations indirect mature

microRNAs (194):
hsa-let-7a-5p, hsa-let-7b-5p, hsa-let-7c-3p, hsa-let-7e-5p, hsa-miR-1-3p, hsa-miR-107, hsa-miR-10b-5p, hsa-miR-124-3p, hsa-miR-128-3p, hsa-miR-1283, hsa-miR-1287-5p, hsa-miR-129-5p, hsa-miR-1292-3p, hsa-miR-1295b-5p, hsa-miR-1304-3p, hsa-miR-1305, hsa-miR-133a-5p, hsa-miR-134-5p, hsa-miR-136-5p, hsa-miR-137-3p, hsa-miR-140-3p, hsa-miR-145-5p, hsa-miR-1468-3p, hsa-miR-1471, hsa-miR-147a,
hsa-miR-148b-3p, hsa-miR-151a-5p, hsa-miR-153-3p, hsa-miR-183-5p, hsa-miR-186-3p, hsa-miR-18a-3p, hsa-miR-190a-3p, hsa-miR-1912-3p, hsa-miR-1913, hsa-miR-1915-5p, hsa-miR-193a-3p, hsa-miR-193b-3p, hsa-miR-193b-5p, hsa-miR-19a-3p, hsa-miR-19b-3p, hsa-miR-200a-5p, hsa-miR-200b-5p, hsa-miR-20a-3p, hsa-miR-21-5p, hsa-miR-210-3p, hsa-miR-2113, hsa-miR-2115-5p, hsa-miR-2116-5p, hsa-miR-216b-5p, hsa-miR-22-3p,
hsa-miR-22-5p, hsa-miR-223-5p, hsa-miR-24-3p, hsa-miR-27a-3p, hsa-miR-27b-3p, hsa-miR-297, hsa-miR-302b-5p, hsa-miR-302d-5p, hsa-miR-30b-5p, hsa-miR-3118, hsa-miR-3124-3p, hsa-miR-3127-3p, hsa-miR-3129-3p, hsa-miR-3135b, hsa-miR-3164, hsa-miR-3170, hsa-miR-324-3p, hsa-miR-326, hsa-miR-329-3p, hsa-miR-330-5p, hsa-miR-335-3p, hsa-miR-335-5p, hsa-miR-33a-3p, hsa-miR-342-3p, hsa-miR-342-5p,
hsa-miR-34a-5p, hsa-miR-362-3p, hsa-miR-3671, hsa-miR-3680-3p, hsa-miR-369-3p, hsa-miR-370-3p, hsa-miR-374a-5p, hsa-miR-3936, hsa-miR-3941, hsa-miR-3976, hsa-miR-3977, hsa-miR-409-3p, hsa-miR-410-3p, hsa-miR-421, hsa-miR-4255, hsa-miR-4279, hsa-miR-4282, hsa-miR-4284, hsa-miR-4304, hsa-miR-4307, hsa-miR-4313, hsa-miR-4421, hsa-miR-448, hsa-miR-4482-3p, hsa-miR-4499,
hsa-miR-450b-5p, hsa-miR-466, hsa-miR-4666b, hsa-miR-4667-5p, hsa-miR-4672, hsa-miR-4691-5p, hsa-miR-4700-5p, hsa-miR-4705, hsa-miR-4724-5p, hsa-miR-4731-3p, hsa-miR-4738-5p, hsa-miR-4760-3p, hsa-miR-4762-5p, hsa-miR-4772-3p, hsa-miR-4781-3p, hsa-miR-4789-3p, hsa-miR-4801, hsa-miR-499b-5p, hsa-miR-5010-3p, hsa-miR-5011-5p, hsa-miR-502-5p, hsa-miR-503-5p, hsa-miR-507, hsa-miR-5088-3p, hsa-miR-511-5p,
hsa-miR-514a-3p, hsa-miR-514a-5p, hsa-miR-514b-3p, hsa-miR-516a-3p, hsa-miR-516b-3p, hsa-miR-542-3p, hsa-miR-548aj-5p, hsa-miR-548an, hsa-miR-548aw, hsa-miR-548az-5p, hsa-miR-548e-5p, hsa-miR-548f-5p, hsa-miR-548g-5p, hsa-miR-548t-5p, hsa-miR-548x-5p, hsa-miR-557, hsa-miR-5583-5p, hsa-miR-567, hsa-miR-5695, hsa-miR-5699-3p, hsa-miR-570-3p, hsa-miR-589-3p, hsa-miR-595, hsa-miR-603, hsa-miR-604,
hsa-miR-607, hsa-miR-6079, hsa-miR-637, hsa-miR-647, hsa-miR-664a-3p, hsa-miR-671-5p, hsa-miR-6748-3p, hsa-miR-6749-3p, hsa-miR-6756-3p, hsa-miR-6758-5p, hsa-miR-6762-3p, hsa-miR-6792-3p, hsa-miR-6795-3p, hsa-miR-6808-3p, hsa-miR-6818-5p, hsa-miR-6820-3p, hsa-miR-6826-3p, hsa-miR-6826-5p, hsa-miR-6828-5p, hsa-miR-6830-3p, hsa-miR-6841-3p, hsa-miR-6842-3p, hsa-miR-6844, hsa-miR-6845-3p, hsa-miR-6855-5p,
hsa-miR-6856-5p, hsa-miR-6867-5p, hsa-miR-6882-3p, hsa-miR-6887-3p, hsa-miR-6890-3p, hsa-miR-7-5p, hsa-miR-7108-3p, hsa-miR-7152-5p, hsa-miR-7155-5p, hsa-miR-7159-3p, hsa-miR-7162-5p, hsa-miR-758-3p, hsa-miR-7705, hsa-miR-8066, hsa-miR-8084, hsa-miR-8089, hsa-miR-8485, hsa-miR-9-5p, hsa-miR-96-5p
